Organism: Homo sapiens
Source: Gene Ontology annotations
Aspect: molecular function
Evidence codes: EXP inferred from experiment; IBA biological aspect of ancestor; IDA direct assay; IEA electronic annotation; ISS sequence or structural similarity; NAS non-traceable author statement

Genes annotated directly (2):
- OGDH: enables, IDA PMID:24495017; IDA PMID:29211711; EXP PMID:35272141; IEA; 2 more
- OGDHL: enables, IEA; ISS; IBA

Complexes and other annotated entities (1):
- Mitochondrial 2-oxoglutarate dehydrogenase complex: enables, NAS PMID:36854377

GO term: oxoglutarate dehydrogenase (succinyl-transferring) activity
Catalysis of the reaction: N(6)-[(R)-lipoyl]-L-lysyl-[dihydrolipoyllysine-residue succinyltransferase] + 2-oxoglutarate + H+ = N(6)-[(R)-S(8)-succinyldihydrolipoyl]-L-lysyl-[dihydrolipoyllysine-residue succinyltransferase] + CO2.
Identifier: GO:0004591
Synonyms: oxoglutarate dehydrogenase (lipoamide) activity
Parent terms: is a oxidoreductase activity, acting on the aldehyde or oxo group of donors, disulfide as acceptor
